Respiratory chain complex I, mitochondrial
Homo sapiens, Harmonizome dataset CORUM Protein Complexes

Link: http://mips.helmholtz-muenchen.de/genre/proj/corum/complexdetails.html?id=381
Set type: protein complex
Association: protein-protein complex associations from curated complexes
Measurement: association by literature curation

Genes (40):
NDUFS1, NDUFB8, MT-ND5, NDUFS2, NDUFA6, NDUFA7, NDUFB7, NDUFV1, MT-ND3, NDUFB10, NDUFA3, NDUFA5, NDUFB5, NDUFA11, NDUFA13, NDUFB6, NDUFS3, NDUFB4, NDUFA9, NDUFAB1, NDUFB9, COXFA4, NDUFS8, NDUFB11, NDUFA8,
NDUFA1, NDUFV2, NDUFC2, NDUFA10, NDUFS6, MT-ND1, NDUFA2, NDUFS7, NDUFA12, MT-ND4, NDUFB3, NDUFV3, MT-ND2, NDUFB2, NDUFS4
